Disease: Meckel syndrome 7
Species: Mus musculus
Database: Alliance of Genome Resources disease annotations
Description: A Meckel syndrome that has material basis in an autosomal recessive mutation of the NPHP3 gene on chromosome 3q22.1.
Identifier: DOID:0070121
Synonyms: Goldston syndrome; Meckel-Gruber syndrome, type 7; Meckel like syndrome; Meckel syndrome, type 7; MKS7; NPHP3-related Meckel-like syndrome
Parent terms: is a Meckel syndrome; is a renal-hepatic-pancreatic dysplasia; is a Dandy Walker Cyst; is a Pancreatic Cyst
Evidence codes: IEA electronic annotation

Associated genes (1):
- Nphp3 (nephronophthisis 3 (adolescent)): implicated via orthology, IEA based on NPHP3 (Hsa)
